Organism: Xenopus laevis
Source: Xenbase phenotype annotations

Genes whose perturbation gives this phenotype (2):
- tbx6.L (T-box 6 L homeolog): mRNA injection PMID:16343478
- tbx6.S (T-box 6 S homeolog): mRNA injection PMID:16343478

Phenotype: decreased size of the anterior neuroectoderm
An abnormal reduction in the size of the anterior neuroectoderm.
Identifier: XPO:0128929
Synonyms: abnormally small anterior neuroectoderm
